# methylosome

Organism: Xenopus laevis
Source: Gene Ontology annotations
Aspect: cellular component
Evidence codes: IEA electronic annotation; ISS sequence or structural similarity

A large (20 S) protein complex that possesses protein arginine methyltransferase activity and modifies specific arginines to dimethylarginines in the arginine- and glycine-rich domains of several spliceosomal Sm proteins, thereby targeting these proteins to the survival of motor neurons (SMN) complex for assembly into small nuclear ribonucleoprotein (snRNP) core particles. Proteins found in the methylosome include the methyltransferase JBP1 (PRMT5), pICln (CLNS1A), MEP50 (WDR77), and unmethylated forms of SM proteins that have RG domains.

Genes annotated directly (2):
- clns1a.L (chloride channel, nucleotide-sensitive, 1A L homeolog): part of, IEA
- clns1a.S (chloride channel, nucleotide-sensitive, 1A S homeolog): part of, IEA; ISS

Genes annotated directly: part of, ISS (4):
- snrpd3.L (small nuclear ribonucleoprotein D3 polypeptide L homeolog)
- wdr77.S (WD repeat domain 77 S homeolog)
- prmt5.S (protein arginine methyltransferase 5 S homeolog)
- snrpf.S (small nuclear ribonucleoprotein polypeptide F S homeolog)

Identifier: GO:0034709
Synonyms: 20S methylosome; 20S methyltransferase complex
Parent terms: is a methyltransferase complex; part of cytoplasm
